membrane fusion (GO:0061025)
Danio rerio, FishEnrichr library GO Biological Process GeneRIF Predicted zscore

Set type: genes predicted for the term from their co-expression with genes already linked to it

Genes (65):
- abrab (actin binding Rho activating protein b)
- aldh1a3 (aldehyde dehydrogenase 1 family, member A3)
- ankrd6b (ankyrin repeat domain 6b)
- asic1a (acid sensing ion channel subunit 1a)
- aspm (assembly factor for spindle microtubules)
- atoh1a (atonal bHLH transcription factor 1a)
- atp2b1a (ATPase plasma membrane Ca2+ transporting 1a)
- cad (carbamoyl-phosphate synthetase 2, aspartate transcarbamylase, and dihydroorotase)
- cdkl1 (cyclin dependent kinase like 1 (CDC2 related kinase))
- cdx1a (caudal type homeobox 1a)
- cers2b (ceramide synthase 2b)
- cert1a (ceramide transporter 1a)
- cyp2aa9 (cytochrome P450, family 2, subfamily AA, polypeptide 9)
- dand5 (DAN domain BMP antagonist family member 5)
- dnaaf11 (dynein axonemal assembly factor 11)
- efemp2a (EGF-like fibulin extracellular matrix protein 2a)
- fbn3 (fibrillin 3)
- fgf10a (fibroblast growth factor 10a)
- fgf10b (fibroblast growth factor 10b)
- fgf20b (fibroblast growth factor 20b)
- fgfr1a (fibroblast growth factor receptor 1a)
- foxj1a (forkhead box J1a)
- frem1b (Fras1 related extracellular matrix 1b)
- fscn2b (fascin actin-bundling protein 2, retinal b)
- gcgrb (glucagon receptor b)
- gfi1aa (growth factor independent 1A transcription repressor a)
- gli2b (GLI family zinc finger 2b)
- greb1 (growth regulating estrogen receptor binding 1)
- hoxb1a (homeobox B1a)
- hs2st1a (heparan sulfate 2-O-sulfotransferase 1a)
- igf2bp1 (insulin like growth factor 2 mRNA binding protein 1)
- jag1b (jagged canonical Notch ligand 1b)
- kcng4b (potassium voltage-gated channel modifier subfamily G member 4b)
- kif17 (kinesin family member 17)
- kif7 (kinesin family member 7)
- kremen1 (kringle containing transmembrane protein 1)
- lama1 (laminin subunit alpha 1)
- lamb1a (laminin subunit beta 1a)
- lmo7b (LIM domain 7b)
- lmx1bb (LIM homeobox transcription factor 1, beta b)
- mul2 (mitochondrial E3 ubiquitin protein ligase 2)
- myo6b (myosin VIb)
- nanos1 (nanos homolog 1)
- nes (nestin)
- pax2a (paired box 2a)
- pax3a (paired box 3a)
- pax3b (paired box 3b)
- pcsk5a (proprotein convertase subtilisin/kexin type 5a)
- prdm5 (PR domain containing 5)
- prpf8 (pre-mRNA processing factor 8)
- pthlha (parathyroid hormone-like hormone a)
- rbm24a (RNA binding motif protein 24a)
- s100s (S100 calcium binding protein S)
- sfrp5 (secreted frizzled-related protein 5)
- slc17a8 (solute carrier family 17 member 8)
- snai1b (snail family zinc finger 1b)
- tbx16l (T-box transcription factor 16, like)
- tcf3a (transcription factor 3a)
- tfap2c (transcription factor AP-2 gamma (activating enhancer binding protein 2 gamma))
- tgfb1a (transforming growth factor, beta 1a)
- urb2 (URB2 ribosome biogenesis homolog)
- wls (Wnt ligand secretion mediator)
- wnt2 (wingless-type MMTV integration site family member 2)
- wnt5b (wingless-type MMTV integration site family, member 5b)
- zdhhc16a (zDHHC palmitoyltransferase 16a)
